# PD047106

Organism: Homo sapiens
Source: Probes & Drugs

Targets (4):
- CYP3A4 (cytochrome P450 family 3 subfamily A member 4): biochemical pActivity 4.63
- MCHR1 (melanin concentrating hormone receptor 1): antagonist; biochemical pActivity 8.5; cellular pActivity 8.03
- KCNH2 (potassium voltage-gated channel subfamily H member 2): biochemical pActivity 7.82; cellular pActivity 5.8
- MCHR2 (melanin concentrating hormone receptor 2): cellular pActivity 7.54
